Kinase: CSNK1E (casein kinase 1 epsilon)
Species: Homo sapiens
Database: KEA3, GTEx.coexp library
Content: genes co-expressed with the kinase across GTEx samples

Co-expressed genes (300):
ABCA10 ABCA9 ABCD4 ADAM15 ADAMTS9-AS2 ADCY4 AFF4 AHSA2P ANKS3 ARGLU1 ARHGAP29 ARHGEF7 ARMCX4 ATF7 ATN1 BCLAF1 BHLHE40 BOC BTAF1 BTG3 C12orf57 CCNL1 CCNL2 CCNT2 CD81
CDC37 CDH24 CDK9 CENPT CEP95 CHD6 CLDN5 CLEC1A CLK1 CMAHP CNN3 CNOT2 COL16A1 COL4A2-AS2 CPSF6 CREBZF CROCC CTTN CTTNBP2NL DCAF16 DDX39B DDX51 DIP2A DIPK2B DLL4
DMTF1 DOCK1 DOCK6 DOCK9 DPH7 DVL2 DVL3 DZIP1L EFNB1 EFS EGFL7 EGFL8 EML3 EOLA2-DT EVA1C EVC2 EXD3 EXOSC10 FAM193B FER FGFR1 FHIP2B FLYWCH1 FNBP4 FSIP2-AS1
FUBP1 GARRE1 GATAD1 GLI3 GNRH1 GSTM2 HDAC7 HGSNAT HIC1 HNRNPA3 HNRNPDL HNRNPH3 INO80D INTU IP6K2 IRF2BP2 ISLR JAG1 JAG2 JUN JUND KAT2A KDSR KHDC4 KIAA1328
KLF3-AS1 KLF8 KMT2A KMT2E LAMA3 LAMA5 LDB1 LENG8 LHFPL6 LINC01265 LINC02614 LMNA LRIG2 LRRC32 LTBP3 LUC7L LY6G5B LZTR1 LZTS2 MAFF MALAT1 MAML1 MAML2 MAN2C1 MAP3K6
MAP4K5 MED13L METTL3 MICA MIDEAS MON2 MRNIP MXRA8 NAB1 NAB2 NBL1 NCOR2 NFATC4 NFIB NKTR NOP53 NPDC1 NPHP3 NPIPB5 NSD3 NTN5 NUMA1 NUMBL ODF2L OGA
OGT P3H3 PAWR PAXBP1 PCAT19 PCDHB14 PCGF3 PDGFRB PDLIM4 PEAR1 PER1 PHF2 PHIP PHLDB1 PIAS3 PIGL PKP4-AS1 PLAGL1 PLCG1 PLEKHA8 PLEKHG1 PLEKHH2 PLSCR4 PLXNA3 PML
PNISR POGZ PPT2 PRP4K PRPF3 PRPF39 PTPN12 PTPN13 PTPN23 PTPRS RAI1 RALGDS RAPGEF3 RASIP1 RBM25 RBM33 RBM5 RBMS1 RBMS2 RELA RHBDF1 RHOJ RIMKLB RIN2 RNF217
ROBO3 RPL10A RPL11 RPL13 RPL18 RPL24 RPL31 RPL34 RPL35A RPL7 RPL8 RPL9 RPS11 RPS20 RPS27A RPS4X RPS6 RRP7BP SAMD4B SDHAP1 SEMA4C SENP6 SETD5 SFSWAP SFXN3
SH3PXD2A SIK1 SLC12A4 SLC25A27 SLCO4A1 SLCO4A1-AS1 SMAD5 SNHG1 SNHG7 SNORA1 SNORA59A SNORA66 SNORD21 SNORD46 SNRK SNX21 SNX33 SOX13 SOX4 SPHK1 SPICE1 SPRED2 SPRY1 SPRY2 SRRM1
SRSF1 SRSF3 SRSF4 SRSF5 SUN1 SYTL4 TAF1C TANC1 TARDBP TAS2R5 TBC1D20 TCF4 TCF7L1 TENT4A THAP9-AS1 TIE1 TM4SF1 TMEM255B TNS2 TNXB TPRA1 TSPAN4 TTC14 TTLL3 TUG1
TULP3 TVP23C UHRF2 UNK USP36 VANGL2 VGLL4 WNT2B YTHDC1 ZC2HC1A ZDHHC8 ZFP36L1 ZFP36L2 ZNF133 ZNF205 ZNF251 ZNF343 ZNF354B ZNF514 ZNF662 ZNF767P ZNF783 ZNF83 ZNF841 ZRANB2
